Organism: Homo sapiens
Source: DISEASES (Jensen lab), experiments channel; confidence from 1 to 5

Genes annotated directly (1):
- PDE4B (phosphodiesterase 4B): confidence 2, TIGA

Genes annotated directly: confidence 1, TIGA (7):
HHLA2, MYH15, NFKBIZ, NTRK2, SLC28A3, THSD7A, ZPLD1

Further genes annotated to more specific terms (153):
WNK2, H4C9, RCCD1, CALCR, OR2B6, PCDHA10, SLC39A8, TCF4, LMOD1, PPP2R3A, REV1, FANCL, NOS1, ZNF391, SCAND3, BANK1, VRK2, MAD1L1, H2BC12, TMEM242, DMRTA1, AFF3, FAM120A, ZBTB20, PALS2,
GLG1, MORC2, FOXP2, OSBP2, H2BC17, ACTN1, C8orf58, PCDHA12, DCC, ZNF184, OR12D3, PCDHA7, FAM120AOS, ANAPC4, ZCCHC4, ZNF322, BTN3A1, ZDHHC14, GPX5, IPO9, H2AC12, NPIPB15, BTN1A1, PRTFDC1, PDLIM2,
STAU1, GRIA1, PCDHAC1, CCAR2, H3C11, BPTF, CSE1L, MAPT, POM121L2, BLTP1, PCDHA1, FURIN, PHF2, H2BC11, UNC45A, TMEM51, MAN2A2, CTNND1, HMGN4, H2BC14, THNSL1, MON1B, H4C12, PCDHA8, H3C12,
FBXL17, FES, H1-5, VWDE, CLEC18B, TMEM106B, GPX6, INSYN1, H2AC13, EGR3, PCDHA5, CRHR1, HLA-C, H3C10, PCDHA2, H2AC14, H2AC11, HDDC3, KAZN, FAM120A2P, PCDHA13, PCDHA4, DNAH11, H4C13, MRM2,
DCAF5, ADAD1, NPTN, KCNB2, PCDHA11, ABT1, PRKN, ZNF804A, ARFGEF2, NAV1, SPPL2C, SOX6, SP4, LRFN5, H2BC13, PEBP4, BTN3A2, TERF1, SBSPON, H2AC17, OR14J1, GSDME, BIN3, H2BC15, BTN2A1,
PCDHA3, FBXO21, H2AC16, ELFN1, HLA-B, OR2B2, BTN3A3, SFPQ, PCDHA6, BLM, ZMYM4, OR5V1, EPHB1, PCDHA9, AGPAT4, H4C11, BTN2A2, PRC1, TIGIT, GNGT1, OPCML, NCAM1, ENKUR, SGCD, SHISA4,
GPM6A, H2AC15, CD276

Term: anxiety disorder
A cognitive disorder that involves an excessive, irrational dread of everyday situations.
Identifier: DOID:2030
Synonyms: anxiety; anxiety disorders; anxiety neuroses; anxiety state; neurotic anxiety state
Parent terms: is a cognitive disorder
Child terms with annotated genes: post-traumatic stress disorder (153); acute stress disorder (153)
